Organism: Homo sapiens
Source: Comparative Toxicogenomics Database

Marker or mechanism genes (12):
- ABCA3 (ATP binding cassette subfamily A member 3): PMID 26780485
- APOE (apolipoprotein E): PMID 24096154
- FBLN5 (fibulin 5): PMID 12189163
- HDAC2 (histone deacetylase 2): PMID 24040961
- IL17A (interleukin 17A): PMID 27380433
- KL (klotho): PMID 9363890
- NOS2 (nitric oxide synthase 2): PMID 24465666
- PPP2R2A (protein phosphatase 2 regulatory subunit Balpha): PMID 22223484
- PPP2R2C (protein phosphatase 2 regulatory subunit Bgamma): PMID 22223484
- PPP2R5A (protein phosphatase 2 regulatory subunit B'alpha): PMID 22223484
- SERPINA1 (serpin family A member 1): PMID 25579632
- TP53 (tumor protein p53): PMID 22276220

Therapeutic target genes (4):
- CEBPA (CCAAT enhancer binding protein alpha): PMID 29078374
- NFE2L2 (NFE2 like bZIP transcription factor 2): PMID 20133372
- METTL3 (methyltransferase 3, N6-adenosine-methyltransferase complex catalytic subunit): PMID 33660100
- TNFRSF8 (TNF receptor superfamily member 8): PMID 29984229

Disease: Emphysema
Identifier: MESH:D004646
